# Agenesis of lateral incisor

Organism: Homo sapiens
Source: DisGeNET, all sources
Class: Anatomical Abnormality

Score 0.1 to 0.3 (10):
- BMP4 (bone morphogenetic protein 4)
- CDH1 (cadherin 1)
- DLG1 (discs large MAGUK scaffold protein 1)
- DLX4 (distal-less homeobox 4)
- EDA (ectodysplasin A)
- IRF6 (interferon regulatory factor 6)
- MSX1 (msh homeobox 1)
- NECTIN1 (nectin cell adhesion molecule 1)
- TP63 (tumor protein p63)
- ARHGAP29 (Rho GTPase activating protein 29)

UMLS: C4021881
